# recycling endosome (GO:0055037)

Organism: Caenorhabditis elegans
Source: WormEnrichr library GO Cellular Component AutoRIF
Set type: genes linked to the term through PubMed papers that mention both

Genes (86):
ajm-1 alx-1 apa-2 arf-6 atg-7 cdc-42 ced-10 chat-1 che-14 crp-1 cyp-33E1 daf-4 daf-6 dao-5 dlk-1 dma-1 dnc-2 dnpp-1 dyn-1 eff-1 egl-5 ehbp-1 eipr-1 erm-1 exc-4
exc-5 exc-9 exoc-8 gcy-9 glo-1 glr-1 hgrs-1 hpo-30 ifb-2 let-413 lgg-1 lgg-2 lig-4 lin-10 lit-1 mig-14 par-5 par-6 pas-7 pept-1 pkc-3 pssy-1 rab-10 rab-35 rab-5
rab-6.1 rab-6.2 rab-7 rab-8 rabx-5 rei-1 rfip-1 rho-1 rme-1 rme-2 rme-4 rme-8 rpm-1 sax-7 sdpn-1 sec-8 slcr-46.3 sma-6 snb-1 snx-1 snx-3 sqv-8 T16G12.1 tat-1 tbc-2
tgn-38 toca-1 toca-2 unc-10 unc-108 unc-26 vps-11 vps-29 vps-35 wve-1 ykt-6
